Organism: Homo sapiens
Source: Enrichr library Virus-Host PPI P-HIPSTer 2020
Set type: human proteins that interact, or are predicted to interact, with a virus or viral protein
Resource: http://phipster.org/

Genes (16):
- ATM (ATM serine/threonine kinase)
- ELAVL1 (ELAV like RNA binding protein 1)
- GRB2 (growth factor receptor bound protein 2)
- NPM1 (nucleophosmin 1)
- PFAS (phosphoribosylformylglycinamidine synthase)
- SFN (stratifin)
- SRC (SRC proto-oncogene, non-receptor tyrosine kinase)
- STAT1 (signal transducer and activator of transcription 1)
- STAT3 (signal transducer and activator of transcription 3)
- TARS1 (threonyl-tRNA synthetase 1)
- YWHAB (tyrosine 3-monooxygenase/tryptophan 5-monooxygenase activation protein beta)
- YWHAE (tyrosine 3-monooxygenase/tryptophan 5-monooxygenase activation protein epsilon)
- YWHAG (tyrosine 3-monooxygenase/tryptophan 5-monooxygenase activation protein gamma)
- YWHAH (tyrosine 3-monooxygenase/tryptophan 5-monooxygenase activation protein eta)
- YWHAQ (tyrosine 3-monooxygenase/tryptophan 5-monooxygenase activation protein theta)
- YWHAZ (tyrosine 3-monooxygenase/tryptophan 5-monooxygenase activation protein zeta)

Gene set: Yaba-like disease virus 1L protein (gene: 1L)
